Organism: Homo sapiens
Source: Enrichr library Rare Diseases GeneRIF ARCHS4 Predictions
Set type: genes associated with a disease
Resource: https://www.ncbi.nlm.nih.gov/gene/about-generif

Genes (200):
SERPINA4, A2M, RALGDS, C1QC, CARNS1, FGG, TNIP1, SOCS3, GFAP, ACSL1, PFKFB3, TF, UGT2B10, CD274, GPR132, C5, CCL3, SERPINA7, HLF, SERPIND1, NFKB2, MYRF, SERPINB2, GLUD1, GJB1,
TPPP, LAP3, MMP19, PTGS2, KCNJ10, LGI3, PLEKHB1, CDK18, ITIH3, APOB, PAQR6, KLF9, IL6, GPR84, ACSM5, ATP1A2, CD40, ORM2, CXCL11, SERPINF1, F7, NFKB1, ASGR1, MTURN, OASL,
ALDH4A1, FGF1, ARHGEF10L, THRA, SERPINA1, SLAMF7, HNMT, CLIP2, ACOD1, TJP2, FGA, LILRB2, WI2-1896O14.1, PRODH2, APOA2, IER3, TNFAIP2, MST1, AMPD3, SERPINA3, INSIG1, CRYAB, WBP2, S100B, IL10,
GBP1, CXCL2, ADH6, AGXT, RNF19B, C4B, SERPINF2, AMBP, IL1RN, ACSS3, APOE, PIM3, FMNL2, CPB2, SEPTIN4, ADORA2A, EHD1, SOD2, P2RX7, TNIP3, CXCL3, F11, ETNPPL, GAS7, APOH,
MSC, SELENOP, AC013444.1, NDRG2, AHSG, TTYH2, ABCA2, TMT1A, C3, IL27, C2, ASGR2, SLC38A3, MBP, TP53INP2, MAT1A, C4B_2, C2orf72, DAAM2, SLC2A6, ITIH1, CCR5, XXBAC-BPG116M5.17, APOM, NEURL3,
ZC3H12A, TRAF1, RSAD2, ABTB2, GRAMD1A, AGT, SERPINA5, IL1A, ALB, SRC, DENND5A, SERPINA11, IRAK2, KANK1, IFNB1, MAOB, IFIT3, CCL3L3, DTNA, PLEKHM2, ITIH2, RASSF4, SIGLEC1, MTSS2, FGL1,
LILRB4, LYNX1, CFI, SPARCL1, APOC4-APOC2, HYAL1, ATP1B2, APOC1, VTN, MAPK4, RGL1, BCL3, PLAUR, IFIT2, CMPK2, PROC, CP, DNAJB2, G6PC1, DHX58, PAH, ARHGEF11, SLC25A18, CFB, SORBS1,
RHOU, KMO, NINJ1, GPRC5B, EPOP, ICAM1, HPR, FTCD, NIPAL4, CXCL8, SEMA4G, MST1P2, ARHGAP31, APOA5, ORM1, SIRPA, MLXIPL, HGD, SERPING1, C4A, DOCK4, HELZ2, HPN, CCRL2, ALDH2

Gene set: Pseudotumor cerebri
